Pathway: BIOCARTA_AMI_PATHWAY
Species: Rattus norvegicus
Database: MSigDB C2, Enrichment Map gene sets
Note: members projected from human orthologs

Genes (18):
- Ahsp (alpha hemoglobin stabilizing protein)
- Col4a1 (collagen type IV alpha 1 chain)
- Col4a2 (collagen type IV alpha 2 chain)
- Col4a3 (collagen type IV alpha 3 chain)
- Col4a5 (collagen type IV alpha 5 chain)
- F10 (coagulation factor X)
- F2 (coagulation factor II, thrombin)
- F2r (coagulation factor II (thrombin) receptor)
- F7 (coagulation factor VII)
- Fga (fibrinogen alpha chain)
- Fgb (fibrinogen beta chain)
- Fgg (fibrinogen gamma chain)
- Plat (plasminogen activator, tissue type)
- Plg (plasminogen)
- Proc (protein C, inactivator of coagulation factors Va and VIIIa)
- Pros1 (protein S)
- Serpinc1 (serpin family C member 1)
- Tfpi (tissue factor pathway inhibitor)
